Transcription factor: ZBTB34 (zinc finger and BTB domain containing 34)
Species: Homo sapiens
Database: ChEA3 tissue library, breast
Content: genes co-expressed with the factor in samples of this tissue

Co-expressed genes (300):
VAMP7, KIF2A, SAXO6, NCOA4, ELOVL7, SH3BGRL2, CMTM2, MCEMP1, DCLRE1A, CNST, SUSD1, TM6SF1, ALOX12, P2RX1, GP1BA, MOB1A, SNAP23, BTK, CLEC12A, CFAP161, LY6G6F, AL078584.1, GRAP2, CLEC1B, PRUNE1,
ATE1, TLK1, LGALSL, PPBP, MPIG6B, AC007906.1, ARMC8, CXCR2P1, PCGF5, MLH3, LSM1, LIMS1, SLFN14, PIP4P2, NXT2, MFAP3L, DAPP1, TNFSF4, ACRBP, MTRNR2L7, TREML1, XK, ARMC3, CMTM5, P2RY12,
RP11-1180F24.1, EFHC2, MED12L, RIOK3, GFI1B, RP11-578F21.9, AC093616.4, GLYATL1P2, MORC1, NAT8B, NT5C3A, ITGB3, PF4, RRM2P3, RGS18, PTP4A2P2, PPBPP2, PGRMC1, LY6G6D, RAB37, GLYATL1P1, CTD-3214H19.16, PLEK, SPX, TRIM40,
GUCY1B1, RP11-142C4.5, BIN2, AC006116.27, PRIMPOL, RHOBTB1, PLA2G12A, TUBB1, MEIS1, ENKUR, NFE2, TRBV28, SNCA, SELP, C6orf62, RP3-370M22.8, FAM81B, RAB4A, MPP1, SCGB1C1, SSX2IP, GSTA6P, PTCRA, XXBAC-BPG32J3.20, NT5M,
FCER1G, CCT6A2P, MTPN, PIP4K2A, GATA1, RP11-550F7.1, ASS1P1, RIT1, RGS6, LSMEM1, BANK1, EGF, CABP5, HBQ1, F13A1, PKHD1L1, HEMGN, AGBL5, MPL, CGRRF1, DAMA-236L13.19, LYPLAL1, ACCSL, ZFAND1, PTGS1,
NRGN, BEND2, TMEM140, ANKDD1B, H1-6, NPPA, GNG11, HACD4, OST4, GET1, VN1R110P, P2RY1, GP6, ZMYND12, GNG8, DDX11L10, WDR44, TRPC2, CAVIN2, PGBD4P1, CCDC175, RNF212B, MFSD1, SCGB1C2, SUCNR1,
ANKRD55, GNAZ, NCBP2L, DDX11L9, SNN, MAP3K7CL, GP9, ZBTB14, RP11-632K20.7, H2AC6, TAL1, DNM3, FTH1P20, RAB33A, PCNP, MMRN1, CTD-3092A11.1, TBPL1, MOB1B, SKAP2, TREML3P, DDX11L2, ARL15, CRBN, RUFY1,
OR2B6, PLEKHA8P1, TTC33, PXT1, KIF28P, ZNF271P, RP5-1055C14.6, GP5, FRMD3, H3P16, PPM1A, RP11-142C4.4, RGS10, NPL, SCFD2, AQP10, PIP5K1B, SLC9A9, CDC42SE2, TSPAN33, PPP1R2P1, PIK3CG, PF4V1, HGD, TBXAS1,
TMEM185A, MAPRE2, RP11-798K23.5, GGTA1P, MAX, RAB27B, RCHY1, PAIP2, ZNF438, TRBV7-5, GAS2, LIMS3, SMIM5, RHBDD1, AC006116.22, LYSMD3, WHAMMP2, FTH1P8, TEC, OR2B2, YPEL5, RAP1B, PSTPIP2, ERLN, NIPSNAP3B,
GMPR, ABCC4, E2F6P4, FGFR1OP2, H3C10, RP11-206L10.8, BBOF1, MFSD2B, VEPH1, FOXN2, TRIM58, TP53TG3D, TLR5, SPANXN4, PDE6H, MBNL1, RYR2, THEM5, TRAPPC3L, AP000580.1, CARD16, STX11, SMOX, ADGRE1, RSPH14,
FKBP1B, RP11-632K20.2, MARCHF2, TSPAN2, TXNL4B, RP11-578C11.2, RP11-544M22.13, FTH1P3, GCSAML, CD244, CTD-3092A11.3, FAM30B, ARHGAP18, FTH1P11, EFCAB13, BMP6, C11orf21, MBNL3, DDX18P1, CPNE5, XPNPEP1, CDH20, AKAP19, RP11-719K4.7, LZIC,
LY6G6E, SMPD4P1, CDC14B, GPR18, TMSB15A, RSU1, UIMC1, RPL23AP49, H2BC9, H2BC16P, GCOM1, STON2, ZNF185, OR2W3, VSIG2, RPL37AP1, MYCT1, PDE5A, NT5C3AP1, MNDA, ZGLP1, PADI4, SWI5, CGGBP1, DCK
